# Collagenous Sprue

Organism: Homo sapiens
Source: DisGeNET, all sources
Class: Disease or Syndrome

Score below 0.1, mostly text-mined (6):
FCGR2A, FCGR2B, HFE, MMP1, MMP3, FCGR2C

UMLS: C0341299
